GO term: glutaminyl-peptide cyclotransferase activity
Species: Homo sapiens
Database: Gene Ontology annotations
Description: Catalysis of the reaction: N-terminal L-glutaminyl-[peptide] = N-terminal 5-oxo-L-prolyl-[peptide] + NH4+.
Identifier: GO:0016603
Parent terms: is a aminoacyltransferase activity; is a catalytic activity, acting on a protein
Aspect: molecular function
Evidence codes: EXP inferred from experiment; IBA biological aspect of ancestor; IDA direct assay; IEA electronic annotation

Genes annotated directly (2):
- QPCT (glutaminyl-peptide cyclotransferase): enables, EXP PMID:16135565; EXP PMID:18072935; IDA PMID:21288892; IEA; 1 more
- QPCTL (glutaminyl-peptide cyclotransferase like): enables, IDA PMID:18486145; IDA PMID:21288892; IEA; IBA
